microRNA set: receptor transactivation (GO:0035624)
Species: Homo sapiens
Database: miEAA, GO Annotations indirect mature

microRNAs (207):
hsa-let-7a-5p hsa-let-7b-5p hsa-let-7c-5p hsa-let-7d-5p hsa-let-7e-5p hsa-let-7f-5p hsa-let-7g-5p hsa-let-7i-5p hsa-miR-106b-5p hsa-miR-1200 hsa-miR-122-5p hsa-miR-1245a hsa-miR-1247-5p hsa-miR-1252-3p hsa-miR-126-5p hsa-miR-129-5p hsa-miR-1294 hsa-miR-1297 hsa-miR-130a-5p hsa-miR-1323 hsa-miR-1343-5p hsa-miR-137-3p hsa-miR-145-5p hsa-miR-149-5p hsa-miR-152-3p
hsa-miR-15a-5p hsa-miR-15b-5p hsa-miR-16-5p hsa-miR-17-3p hsa-miR-17-5p hsa-miR-181a-5p hsa-miR-181b-5p hsa-miR-181c-5p hsa-miR-181d-5p hsa-miR-18a-5p hsa-miR-192-5p hsa-miR-195-5p hsa-miR-19b-3p hsa-miR-20a-5p hsa-miR-20b-3p hsa-miR-20b-5p hsa-miR-21-5p hsa-miR-214-3p hsa-miR-215-5p hsa-miR-218-5p hsa-miR-219a-1-3p hsa-miR-219a-2-3p hsa-miR-219b-3p hsa-miR-224-5p hsa-miR-23a-3p
hsa-miR-23b-3p hsa-miR-23c hsa-miR-24-3p hsa-miR-26a-5p hsa-miR-26b-5p hsa-miR-29b-3p hsa-miR-302a-3p hsa-miR-302b-3p hsa-miR-302c-3p hsa-miR-302d-3p hsa-miR-302e hsa-miR-302f hsa-miR-3064-5p hsa-miR-30a-5p hsa-miR-30b-5p hsa-miR-30c-5p hsa-miR-30d-5p hsa-miR-30e-5p hsa-miR-3150a-3p hsa-miR-3150b-3p hsa-miR-3175 hsa-miR-329-3p hsa-miR-335-5p hsa-miR-338-3p hsa-miR-33a-5p
hsa-miR-342-5p hsa-miR-3529-5p hsa-miR-361-3p hsa-miR-3619-5p hsa-miR-362-3p hsa-miR-3652 hsa-miR-3664-5p hsa-miR-3691-3p hsa-miR-372-3p hsa-miR-373-3p hsa-miR-378a-5p hsa-miR-379-5p hsa-miR-382-3p hsa-miR-3927-3p hsa-miR-3941 hsa-miR-424-5p hsa-miR-4251 hsa-miR-4262 hsa-miR-4284 hsa-miR-4286 hsa-miR-4291 hsa-miR-4316 hsa-miR-4324 hsa-miR-4430 hsa-miR-4433a-3p
hsa-miR-4455 hsa-miR-4458 hsa-miR-4465 hsa-miR-4495 hsa-miR-4500 hsa-miR-4505 hsa-miR-4517 hsa-miR-4524b-3p hsa-miR-4641 hsa-miR-4642 hsa-miR-4651 hsa-miR-4659a-3p hsa-miR-4659b-3p hsa-miR-4664-5p hsa-miR-4667-5p hsa-miR-4689 hsa-miR-4690-3p hsa-miR-4691-5p hsa-miR-4700-5p hsa-miR-4722-5p hsa-miR-4731-5p hsa-miR-4784 hsa-miR-4789-3p hsa-miR-4795-3p hsa-miR-4796-3p
hsa-miR-4803 hsa-miR-488-5p hsa-miR-497-5p hsa-miR-512-3p hsa-miR-515-5p hsa-miR-5195-3p hsa-miR-519d-3p hsa-miR-519d-5p hsa-miR-519e-5p hsa-miR-520a-3p hsa-miR-520b-3p hsa-miR-520c-3p hsa-miR-520d-3p hsa-miR-520d-5p hsa-miR-520e-3p hsa-miR-524-5p hsa-miR-542-5p hsa-miR-544b hsa-miR-548ae-3p hsa-miR-548ah-3p hsa-miR-548aj-3p hsa-miR-548am-3p hsa-miR-548aq-3p hsa-miR-548az-5p hsa-miR-548c-3p
hsa-miR-548j-3p hsa-miR-548o-3p hsa-miR-548t-5p hsa-miR-548x-3p hsa-miR-5580-5p hsa-miR-5583-3p hsa-miR-5589-5p hsa-miR-5685 hsa-miR-5691 hsa-miR-5692b hsa-miR-5692c hsa-miR-5695 hsa-miR-5697 hsa-miR-571 hsa-miR-5787 hsa-miR-580-3p hsa-miR-590-3p hsa-miR-603 hsa-miR-608 hsa-miR-6165 hsa-miR-649 hsa-miR-6504-5p hsa-miR-6722-5p hsa-miR-6731-3p hsa-miR-6737-5p
hsa-miR-6747-5p hsa-miR-6749-3p hsa-miR-6763-5p hsa-miR-6777-5p hsa-miR-6792-3p hsa-miR-6805-3p hsa-miR-6808-3p hsa-miR-6812-5p hsa-miR-6819-3p hsa-miR-6819-5p hsa-miR-6825-5p hsa-miR-6831-5p hsa-miR-6838-5p hsa-miR-6842-3p hsa-miR-6856-3p hsa-miR-6858-5p hsa-miR-6875-3p hsa-miR-6877-3p hsa-miR-6882-5p hsa-miR-6889-5p hsa-miR-7155-5p hsa-miR-744-5p hsa-miR-758-3p hsa-miR-761 hsa-miR-7973
hsa-miR-8079 hsa-miR-8089 hsa-miR-8485 hsa-miR-922 hsa-miR-93-5p hsa-miR-939-5p hsa-miR-98-5p
